rab27a
Homo sapiens, Harmonizome dataset GeneRIF Biological Term Annotations

RAB27A, member RAS oncogene family. The protein encoded by this gene belongs to the small GTPase superfamily, Rab family. The protein is membrane-bound and may be involved in protein transport and small GTPase mediated signal transduction. Mutations in this gene are associated with Griscelli syndrome type 2. Alternative splicing occurs at this locus and four transcript variants encoding the same protein have been identified. [provided by RefSeq, Jul 2008] (NCBI Entrez Gene Database, 5873)

Set type: biological term
Association: gene-biological term associations from literature-supported statements describing functions of genes
Measurement: association by literature curation

Genes (29):
- SYTL2 (synaptotagmin like 2)
- MITF (melanocyte inducing transcription factor)
- ACP3 (acid phosphatase 3)
- RAB43 (RAB43, member RAS oncogene family)
- RAB3A (RAB3A, member RAS oncogene family)
- RAB27A (RAB27A, member RAS oncogene family)
- MYO5A (myosin VA)
- MLPH (melanophilin)
- RAB27B (RAB27B, member RAS oncogene family)
- SYTL4 (synaptotagmin like 4)
- CFTR (CF transmembrane conductance regulator)
- MYRIP (myosin VIIA and Rab interacting protein)
- TBC1D16 (TBC1 domain family member 16)
- KLK3 (kallikrein related peptidase 3)
- MIR23B (microRNA 23b)
- SYTL1 (synaptotagmin like 1)
- UNC13D (unc-13 homolog D)
- STXBP1 (syntaxin binding protein 1)
- MYO5B (myosin VB)
- SYTL3 (synaptotagmin like 3)
- EXPH5 (exophilin 5)
- STX11 (syntaxin 11)
- SCNN1G (sodium channel epithelial 1 subunit gamma)
- TBC1D10A (TBC1 domain family member 10A)
- GZMB (granzyme B)
- SYTL5 (synaptotagmin like 5)
- RAB7A (RAB7A, member RAS oncogene family)
- IGF2BP3 (insulin like growth factor 2 mRNA binding protein 3)
- PRF1 (perforin 1)
